Compound: OXA-01
Species: Homo sapiens
Database: Probes & Drugs

Targets (9):
- MAPKAP1 (MAPK associated protein 1): cellular pActivity 8.15
- MLST8 (MTOR associated protein MLST8): cellular pActivity 7.54
- MTOR (mechanistic target of rapamycin kinase): biochemical pActivity 7.96; cellular pActivity 5.96
- PIK3CA (phosphatidylinositol-4,5-bisphosphate 3-kinase catalytic subunit alpha): biochemical pActivity 6.72
- PIK3CB (phosphatidylinositol-4,5-bisphosphate 3-kinase catalytic subunit beta): biochemical pActivity 5.03
- PIK3CG (phosphatidylinositol-4,5-bisphosphate 3-kinase catalytic subunit gamma): biochemical pActivity 6.34
- PRKDC (protein kinase, DNA-activated, catalytic subunit): biochemical pActivity 5.5
- RICTOR (RPTOR independent companion of MTOR complex 2): cellular pActivity 8.15
- RPTOR (regulatory associated protein of MTOR complex 1): cellular pActivity 7.54
